Phenotype: bulbus arteriosus lymph vessel
Species: Danio rerio
Database: ZFIN single-gene phenotypes, by affected structure or process
Description: Lymph vessel located in the bulbus arteriosus (outflow tract).  These vessels develop from the facial lymphatic vessels and their appearance correlates with the larval to juvenile transition.
Identifier: ZFA:0005950
Synonyms: outflow tract lymph vessel
Parent terms: is a heart lymph vessel; part of bulbus arteriosus
Aspect: zebrafish anatomy

Genes whose perturbation gives this phenotype (1):
- cxcr4a (C-X-C motif chemokine receptor 4a): (spatial pattern) cxcr4a<um20/um20>; nz101Tg ZDB-PUB-191110-11
